Female Pseudo-Turner Syndrome
Homo sapiens, DisGeNET, all sources

UMLS: C1527404
Class: Congenital Abnormality

Score 0.3 or more (11):
PTPN11 BRAF EPHA2 HRAS KRAS NRAS MAP2K1 MAP2K2 RAF1 SOS1 SHOC2
